MYRF (myelin regulatory factor)
Homo sapiens, ChEA3 tissue library, skin

Content: genes co-expressed with the factor in samples of this tissue

Co-expressed genes (300):
CTD-3018O17.5, RP11-178C3.6, PABPC1L, RP11-441M10.1, OR4C5, RP11-524O24.2, CHCHD4P4, RP11-40C6.2, ALG1L10P, OR52V1P, RP11-3B12.4, RPL37P25, POLH, SSUH2, ZBTB9, AGER, REP15, ARL4AP2, AC140076.1, FAAH2, TUBB1, RP1-99E18.2, MKNK1, TMLHE, CNPY3,
CEP162, AC079907.1, RP11-262M14.2, RP11-668G10.2, PPP3CC, POLG, CSPG4P12, MTRF1L, TDP1, PTPRQ, BRINP3, RP11-107P7.6, ZNF211, AL355480.4, SEPTIN1, RP11-210N13.1, MED22, CFAP144P1, SETD1A, RP11-367H5.8, RGL3, CABIN1, FAM8A2P, EXOSC3, RP11-655G22.2,
CLK3P2, AC226119.4, AC016717.1, AC009120.3, PCNX3, DDX11, AK5, KLHL17, RP11-288C17.1, KLHL20, FOXG1, MTND5P15, MS4A6E, ANKRD63, RXFP2, MSTN, MAU2, NAA40, RP5-854E16.2, RIDA, CDH24, RP11-824M15.3, PPHLN1, C1QL1, RP1-142F18.2,
DAGLA, CDH9, RP13-228J13.5, PPME1, PRR13P5, TMEM171, RP11-669M2.2, ALDH1A2, LPCAT4, HYKK, B4GALNT1, EMSY, BBX, FRG2B, PPFIA1, ARHGEF17, EPHA5, CEPT1, C1QL4, PCDHB17P, OR2L13, NSD2, CADM4, CPSF7, TMEM221,
TAF7L, TTLL11, TRBV12-4, CT47A12, ZNF518A, RP11-316K19.3, UNC13B, SNAPC1, ALG1L2, RYR1, PLEKHG4, GTF2IRD1P1, WDR62, DRP2, CHTF18, ACIN1, GANAB, KIAA0319L, CHKA, CTD-2060C23.1, LARP1B, DTX3, RECQL4, ARF4P2, MCIDAS,
WDR90, POLD1, SIGLEC22P, VENTXP5, POLE, RP13-104F24.3, TICRR, ASXL1, OR7E2P, AMZ2P2, DHX34, TACC3, WDR6, ILF3, TARS1, SLCO6A1, ZNF692, IREB2, SNRNP200, RPL7L1P4, NRGN, FAM219A, OVOL3, TROAP, MAGEC2,
RP11-15B24.5, ARSI, ZNF705EP, FBXW8, MICAL3, ATP5MC1P5, INPPL1, HNRNPDLP2, MAGI2, HNRNPCP9, FGFRL1, TRIM16L, MCM2, EWSR1, RHBDL3, AMH, GPR137, PCDHA2, PRPF31, TUT7, OR14K1, RP4-803A2.2, AP3M2, LMNB1, ERCC2,
BRSK1, RAC1P9, DTNBP1, GPS1, GDF1, TRMT2A, TEDC2, WWP2, KIF18B, KLC2, PLCB4, SCTR, YWHABP1, AL589743.1, DBF4B, MAT2A, OR2T33, GLP2R, TMPRSS15, DDX12P, GJA9, POLA2, SUGP2, ANO2, ENDOG,
LLGL1, NEUROG2, TOP3A, OR2T8, CCDC66, RP11-481L19.2, TEX13B, MED25, CCNB2P1, NXF3, CDCA5, NEURL4, SPINDOC, MOK, CTD-2318O12.1, CCDC116, SMIM7, IQGAP3, DDC, INCENP, NOTUM, SRRT, CAD, FANCG, NDOR1,
RP11-346E8.1, LASP1, CCDC138, DDX56, NETO2, ARFGAP1, ARHGAP33, CBX3P5, PPP1R16A, RAP1GAP2, RAVER1, FUS, LIME1, MEN1, PRPF8, CDKN2A, RTEL1, DCAF15, RP11-22B23.1, PTOV1, KCNH3, ZNF512B, CEP131, LIG1, SF1,
MTND1P15, CYTH2, OR14A2, DCP1A, LMNB2, E2F1, RP11-218E15.1, SYMPK, CPT1B, PAK4, AC008074.1, TRIM28, SYCP2, SPATA25, HCFC1, CFL1, RP4-603I14.3, PCDHB5, CCDC85C, XRCC3, SNX18P23, CENPO, STIP1, NTF6B, SIRT7,
MUS81, MYBBP1A, U2AF2, ZBTB12, PRPF19, CERS1, KIFC1, PHF20L1, HMGB1P3, TOMM40, DUXAP9, UBE2S, SMARCD1, YJEFN3, FANCA, TIMELESS, CCAR2, MPP2, PEAR1, INPP5E, SAMD1, BCCIP, MCM5, FOXP4, ESPL1
